alopecia, neurologic defects, and endocrinopathy syndrome
Homo sapiens, Rat Genome Database disease ontology annotations

A syndrome characterized by alopecia, neurologic defects, and endocrinopathy that has material basis in homozygous or compound heterozygous mutation in the RBM28 gene on chromosome 7q32.1.

Identifier: DOID:0112244
Synonyms: alopecia-progressive neurological defect-endocrinopathy syndrome; ANES; ANE syndrome; RBM28-related condition
Parent terms: is a autosomal recessive disease; is a intellectual disability; is a syndrome; is a endocrine system disease; is a alopecia
Evidence codes: EXP inferred from experiment; IAGP association of genotype and phenotype

Genes annotated directly (1):
- RBM28 (RNA binding motif protein 28): EXP from CTD; IAGP from ClinVar; IAGP from OMIM; 2 more
